# nuclear type mitochondrial complex I deficiency 11

Organism: Danio rerio
Source: Alliance of Genome Resources disease annotations
Evidence codes: IEA electronic annotation

A nuclear type mitochondrial complex I deficiency that has material basis in homozygous or compound heterozygous mutation in the NDUFAF1 gene on chromosome 15q15.1.

Associated genes (1):
- ndufaf1 (NADH:ubiquinone oxidoreductase complex assembly factor 1): implicated via orthology, IEA based on NDUFAF1 (Hsa)

Identifier: DOID:0112089
Synonyms: MC1DN11; NDUFAF1-related condition
Parent terms: is a autosomal recessive disease; is a nuclear type mitochondrial complex I deficiency
